Organism: Homo sapiens
Source: miEAA, NPInter mature

microRNAs (18):
hsa-miR-4782-5p, hsa-miR-106a-3p, hsa-miR-6835-3p, hsa-miR-18a-3p, hsa-miR-330-3p, hsa-miR-136-3p, hsa-miR-361-3p, hsa-miR-670-5p, hsa-miR-4735-5p, hsa-miR-502-5p, hsa-miR-190b-5p, hsa-miR-501-3p, hsa-miR-493-5p, hsa-miR-190a-5p, hsa-miR-20b-3p, hsa-miR-1197, hsa-miR-18b-5p, hsa-miR-219a-5p

microRNA set: NONHSAG048887
